Compound: ascorbic acid
Species: Homo sapiens
Database: DSigDB
Evidence: PubChem bioassay activity

Targets (5):
- CHRM1 (cholinergic receptor muscarinic 1)
- ESR1 (estrogen receptor 1): Potency 48.5577 uM
- NFE2L2 (NFE2 like bZIP transcription factor 2): Potency 61.1306 uM
- CHRM5 (cholinergic receptor muscarinic 5)
- EHMT2 (euchromatic histone lysine methyltransferase 2): Potency 12.5893 uM
